Organism: Homo sapiens
Source: miEAA, miRTarBase mature

microRNAs (1):
- hsa-miR-500a-5p

microRNA set: NFXL1
